regulation of peroxisome organization
Saccharomyces cerevisiae S288C, Gene Ontology annotations

Any process that modulates the frequency, rate or extent of peroxisome organization.

Identifier: GO:1900063
Synonyms: regulation of peroxisome organisation
Parent terms: is a regulation of organelle organization
Regulates: regulates peroxisome organization
Child terms with annotated genes: positive regulation of peroxisome organization (1)
Aspect: biological process
Evidence codes: IGI genetic interaction; IMP mutant phenotype

Genes annotated directly (3):
- PEX30 (peroxisome biogenesis protein): involved in, IGI with PEX31 PMID:27872254
- PEX31 (peroxisome biogenesis protein): involved in, IGI with PEX30 PMID:27872254
- PEX35 (Pex35p): involved in, IMP PMID:28049721

Further genes annotated to more specific terms (1):
ADR1
